PMC7577179-NIHMS1624874-supplement-1624874 SuppTable1.xls-180 Genes up-Unnamed 6
Homo sapiens, Enrichr library Rummagene signatures

Study: PMC7577179
Set type: gene sets mined from supplementary tables of open-access papers
Resource: https://rummagene.com/

Labelled up (177):
CCL3, SGK1, HEATR1, BCAT2, CCL24, PSEN1, MYCBP, PRR14, AHSA1, ECI2, ZFP36L2, AK2, SPRYD4, NDE1, EIF4EBP2, DTNBP1, TWF1, CAPNS2, RSBN1L, NFKBIA, KLC4, DNAAF10, PA2G4, DDIT4, ARID3B,
ZSCAN29, ZNF449, AKAP8, CDC25A, PLK3, THUMPD3, MMP19, GINS2, RNF19B, MATN1, CEBPA, KDELR2, EPB41, PHRF1, EED, ARL4C, LTV1, EIF5B, APAF1, UBXN4, FZD5, SHMT1, ZIC4, ZBTB7B, ARMC3,
NMRAL1, ZFYVE21, SLC31A2, PLEKHG4, LYAR, GMPPA, BUD13, EIF3B, SBF2, ALPK1, NQO2, PDIA6, IER5, STX2, HLX, SCAF4, ZNF691, SF3A3, TBC1D1, CYBRD1, VGLL4, YY1, CCL3L1, SERPINB9, RHOB,
MAD1L1, KDM6B, SLC39A13, LRP10, PTP4A3, IGSF9, USF1, TIGD2, IL16, PARP14, RPP38, LRP4, ERMAP, NEK3, TM6SF1, PPIE, EIF4E2, ELOA, MTRF1L, NAB1, RELB, ZYX, ZNF207, MED7, TAGAP,
MAFB, CENPX, CDC42EP4, GALK1, MTM1, PLXNB3, ZNF513, ZFP36L1, ZNF780B, SSRP1, NUDT22, GPN1, ARHGAP29, CLP1, VPS26A, UBC, NHERF1, PTCD1, IL15, RAF1, HAPSTR1, TSC22D3, FUBP1, TPP2, ZNF770,
IL1A, MYO19, BCL10, LAYN, JUN, ASF1B, TRIB1, ADRB1, SCFD1, MAEA, CCL3L3, ACADVL, WDFY1, RBM39, PTDSS1, PCF11, TPD52L2, ARVCF, PROX1, ZNF780A, NAB2, CXXC1, ZNF879, TENT5A, DCAF1,
TOPBP1, HSD3B7, ZFP36, IL10RA, ESR1, KANK2, CHSY1, LIPH, HNMT, CDC16, PFKFB3, RGS1, CCDC125, POLD1, ZFYVE1, PPM1G, AXIN1, PAK4, NOL9, RCAN1, ABCG2, KPNA2, COL27A1, CKAP4, MOB1A,
SF3B1, CCL18
